# Meckel Syndrome

Organism: Homo sapiens
Source: Harmonizome dataset DisGeNET Gene-Disease Associations
Set type: disease
Association: gene-disease associations curated from genetic association studies
Measurement: genetic association by data aggregation from genome-wide association and other genetic association studies

An autosomal recessive disease that is characterized by renal cystic dysplasia, occipital encephalocele, polydactyly (post axial), hepatic developmental defects, and pulmonary hypoplasia caused by dysfunction of primary cilia (ciliopathy) during early embryogenesis. (Human Disease Ontology, DOID_0050778)

Genes (50):
- AFP (alpha fetoprotein)
- ALDH1A3 (aldehyde dehydrogenase 1 family member A3)
- ARL13A (ARF like GTPase 13A)
- B9D1 (B9 domain containing 1)
- B9D2 (B9 domain containing 2)
- BBS4 (Bardet-Biedl syndrome 4)
- CC2D2A (coiled-coil and C2 domain containing 2A)
- CCL2 (C-C motif chemokine ligand 2)
- CCL4 (C-C motif chemokine ligand 4)
- CCL4L1 (C-C motif chemokine ligand 4 like 1)
- CCL4L2 (C-C motif chemokine ligand 4 like 2)
- CCL5 (C-C motif chemokine ligand 5)
- CEP120 (centrosomal protein 120)
- CEP290 (centrosomal protein 290)
- CSPP1 (centrosome and spindle pole associated protein 1)
- DVL1 (dishevelled segment polarity protein 1)
- FLNA (filamin A)
- HDAC1 (histone deacetylase 1)
- HYLS1 (HYLS1 centriolar and ciliogenesis associated)
- IFT140 (intraflagellar transport 140)
- IGF1 (insulin like growth factor 1)
- IL1RN (interleukin 1 receptor antagonist)
- IL6 (interleukin 6)
- INPP5E (inositol polyphosphate-5-phosphatase E)
- INVS (inversin)
- KIF14 (kinesin family member 14)
- LPO (lactoperoxidase)
- MKKS (MKKS centrosomal shuttling protein)
- MKS1 (MKS transition zone complex subunit 1)
- MTOR (mechanistic target of rapamycin kinase)
- NFATC1 (nuclear factor of activated T cells 1)
- NPHP1 (nephrocystin 1)
- NPHP3 (nephrocystin 3)
- PGD (phosphogluconate dehydrogenase)
- PTGDS (prostaglandin D2 synthase)
- RPGRIP1 (RPGR interacting protein 1)
- RPGRIP1L (RPGRIP1 like)
- SEPTIN4 (septin 4)
- TBX1 (T-box transcription factor 1)
- TCTN1 (tectonic family member 1)
- TCTN2 (tectonic family member 2)
- TGM2 (transglutaminase 2)
- TMEM107 (transmembrane protein 107)
- TMEM216 (transmembrane protein 216)
- TMEM231 (transmembrane protein 231)
- TMEM67 (transmembrane protein 67)
- TRIM37 (tripartite motif containing 37)
- TXNDC15 (thioredoxin domain containing 15)
- VEGFA (vascular endothelial growth factor A)
- WDPCP (WD repeat containing planar cell polarity effector)

Link: https://www.disgenet.org/browser/0/1/0/C1846357
